# caudal fin morphogenesis (GO:0035143)

Organism: Danio rerio
Source: FishEnrichr library GO Biological Process GeneRIF Predicted zscore
Set type: genes predicted for the term from their co-expression with genes already linked to it

Genes (98):
- serpine1 (serpin peptidase inhibitor, clade E (nexin, plasminogen activator inhibitor type 1), member 1)
- meox1 (mesenchyme homeobox 1)
- mmp14a (matrix metallopeptidase 14a (membrane-inserted))
- mdka (midkine a)
- abcc6a (ATP binding cassette subfamily C member 6a)
- gli2a (GLI family zinc finger 2a)
- mafba (MAF bZIP transcription factor Ba)
- fzd7a (frizzled class receptor 7a)
- bmp2a (bone morphogenetic protein 2a)
- col2a1a (collagen, type II, alpha 1a)
- slc1a2b (solute carrier family 1 member 2b)
- igf2b (insulin like growth factor 2b)
- fgfr2 (fibroblast growth factor receptor 2)
- cdon (cell adhesion associated, oncogene regulated)
- shhb (sonic hedgehog signaling molecule b)
- dpt (dermatopontin)
- ntn1b (netrin 1b)
- rab11a (RAB11a, member RAS oncogene family)
- boc (BOC cell adhesion associated, oncogene regulated)
- dmrta2 (DMRT like family A2)
- sp9 (sp9 transcription factor)
- smad1 (SMAD family member 1)
- rasl11b (RAS-like, family 11, member B)
- cyp26b1 (cytochrome P450 family 26 subfamily B member 1)
- creb3l2 (cAMP responsive element binding protein 3 like 2)
- s1pr1 (sphingosine-1-phosphate receptor 1)
- klf6a (KLF transcription factor 6a)
- smo (smoothened, frizzled class receptor)
- lamb1a (laminin subunit beta 1a)
- ajuba (ajuba LIM protein)
- her2 (hairy-related 2)
- sulf1 (sulfatase 1)
- foxa2 (forkhead box A2)
- nr2f1a (nuclear receptor subfamily 2, group F, member 1a)
- cdh2 (cadherin 2, type 1, N-cadherin (neuronal))
- wls (Wnt ligand secretion mediator)
- frem1b (Fras1 related extracellular matrix 1b)
- fgfr3 (fibroblast growth factor receptor 3)
- notch3 (notch receptor 3)
- col18a1a (collagen type XVIII alpha 1 chain a)
- egf (epidermal growth factor)
- wnt5b (wingless-type MMTV integration site family, member 5b)
- bmp3 (bone morphogenetic protein 3)
- ccdc80 (coiled-coil domain containing 80)
- igfbp3 (insulin like growth factor binding protein 3)
- mlc1 (modulator of VRAC current 1)
- nog1 (noggin 1)
- yap1 (Yes1 associated transcriptional regulator)
- tbxta (T-box transcription factor Ta)
- gpc4 (glypican 4)
- s100b (S100 calcium binding protein, beta (neural))
- sox9a (SRY-box transcription factor 9a)
- wnt16 (wingless-type MMTV integration site family, member 16)
- sec31a (SEC31 homolog A, COPII coat complex component)
- col11a2 (collagen, type XI, alpha 2)
- ltbp3 (latent transforming growth factor beta binding protein 3)
- selenon (selenoprotein N)
- ephb4b (eph receptor B4b)
- sdc2 (syndecan 2)
- hapln1a (hyaluronan and proteoglycan link protein 1a)
- zeb1b (zinc finger E-box binding homeobox 1b)
- cemip2 (cell migration inducing hyaluronidase 2)
- her4.2 (hairy-related 4, tandem duplicate 2)
- loxl3b (lysyl oxidase like 3b)
- mmp2 (matrix metallopeptidase 2)
- epha4a (eph receptor A4a)
- fabp7a (fatty acid binding protein 7, brain, a)
- slc4a4a (solute carrier family 4 member 4a)
- dla (deltaA)
- her12 (hairy-related 12)
- gas6 (growth arrest specific 6)
- ewsr1a (EWS RNA binding protein 1a)
- fn1a (fibronectin 1a)
- mmp14b (matrix metallopeptidase 14b (membrane-inserted))
- plod1a (procollagen-lysine, 2-oxoglutarate 5-dioxygenase 1a)
- pard6gb (par-6 family cell polarity regulator gamma b)
- dld (deltaD)
- gli2b (GLI family zinc finger 2b)
- atoh8 (atonal bHLH transcription factor 8)
- gli1 (GLI family zinc finger 1)
- crabp2a (cellular retinoic acid binding protein 2, a)
- cldn5a (claudin 5a)
- col10a1a (collagen, type X, alpha 1a)
- nog2 (noggin 2)
- sema3d (sema domain, immunoglobulin domain (Ig), short basic domain, secreted, (semaphorin) 3D)
- entpd5a (ectonucleoside triphosphate diphosphohydrolase 5a)
- prdm5 (PR domain containing 5)
- dusp6 (dual specificity phosphatase 6)
- ihhb (Indian hedgehog signaling molecule b)
- net1 (neuroepithelial cell transforming 1)
- slit3 (slit homolog 3 (Drosophila))
- greb1 (growth regulating estrogen receptor binding 1)
- fzd8a (frizzled class receptor 8a)
- col9a1b (collagen, type IX, alpha 1b)
- sparc (secreted protein, acidic, cysteine-rich (osteonectin))
- hes1 (hes family bHLH transcription factor 1)
- mkxa (mohawk homeobox a)
- scube3 (signal peptide, CUB domain, EGF-like 3)
